Structure: adult persistent motor neuron 12-Ib A1
Species: Drosophila melanogaster
Database: Alliance of Genome Resources curated wild-type expression
Description: Motor neuron of the early adult that develops from the larval VL1 motor neuron (MN12-Ib) in abdominal segment 1. During metamorphosis, its target temporary eclosion muscle develops from ventral longitudinal muscle 1, with some remodeling of the neuron. This neuron dies shortly after eclosion (Banerjee et al., 2016).
Identifier: FBbt:00047509
Parent terms: is a adult persistent motor neuron

Genes expressed here (1):
- exex (extra-extra): (pharate adult stage P8, in situ reporter) PMID:27168166; (adult stage, in situ reporter) PMID:27168166; 1 more
